# cardioblast differentiation

Organism: Drosophila melanogaster
Source: Gene Ontology annotations
Aspect: biological process
Evidence codes: IMP mutant phenotype

The process in which a relatively unspecialized mesodermal cell acquires the specialized structural and/or functional features of a cardioblast. A cardioblast is a cardiac precursor cell. It is a cell that has been committed to a cardiac fate, but will undergo more cell division rather than terminally differentiating.

Genes annotated directly (8):
- htl (heartless): involved in, IMP PMID:15286786
- wg (wingless): involved in, IMP PMID:15286786
- pnr (pannier): involved in, IMP PMID:12756183; IMP PMID:15286786
- tin (tinman): involved in, IMP PMID:15286786
- EcR (Ecdysone receptor): involved in, IMP PMID:16284119
- pyr (pyramus): involved in, IMP PMID:19515694
- dpp (decapentaplegic): involved in, IMP PMID:15286786
- abd-A (abdominal A): involved in, IMP PMID:16284119

Further genes annotated to more specific terms (7):
- fand (fandango)
- fz (frizzled)
- fz2 (frizzled 2)
- H15 (H15)
- mid (midline)
- robo2 (roundabout 2)
- svp (seven up)

Identifier: GO:0010002
Synonyms: cardiac precursor cell differentiation; cardioblast cell differentiation
Parent terms: is a cardiocyte differentiation; is a stem cell differentiation
Child terms with annotated genes: cardioblast cell fate commitment (8)
